Right Ventricular Cardiomyopathy
Homo sapiens, Harmonizome dataset DisGeNET Gene-Disease Associations

Right ventricular dysfunction (global or regional) with functional and morphological right ventricular abnormalities, with or without left ventricular disease. (Human Phenotype Ontology, HP_0011663)

Link: https://www.disgenet.org/browser/0/1/0/C2063326
Set type: disease
Association: gene-disease associations curated from genetic association studies
Measurement: genetic association by data aggregation from genome-wide association and other genetic association studies

Genes (14):
- RYR2 (ryanodine receptor 2)
- NPPB (natriuretic peptide B)
- NPPA (natriuretic peptide A)
- PKP2 (plakophilin 2)
- TMEM43 (transmembrane protein 43)
- TAX1BP3 (Tax1 binding protein 3)
- DSP (desmoplakin)
- PTPN11 (protein tyrosine phosphatase non-receptor type 11)
- LMNA (lamin A/C)
- DSG2 (desmoglein 2)
- DSC2 (desmocollin 2)
- TGFB3 (transforming growth factor beta 3)
- JUP (junction plakoglobin)
- SCN5A (sodium voltage-gated channel alpha subunit 5)
